GO term: chromosome, telomeric repeat region
Species: Gallus gallus
Database: Gene Ontology annotations
Description: A complex of DNA and protein that seals the end of a chromosome. The telomeric repeat DNA consists of simple tandemly repeated sequences specific for each species. Typically one strand is G-rich and the other C-rich. The G-rich strand forms a 3'-terminal overhang, the length of which varies with species. The single strand overhang is bound by a variety of proteins, including telomere capping proteins that bind to the single-stranded DNA and seal the telomeric loop.
Identifier: GO:0140445
Parent terms: is a chromosome, telomeric region
Child terms with annotated genes: telomere cap complex (10)
Aspect: cellular component
Evidence codes: IBA biological aspect of ancestor; IEA electronic annotation

Genes annotated directly (2):
- RIF1 (replication timing regulatory factor 1): is active in, IBA; IEA
- RAD17 (RAD17 checkpoint clamp loader component): is active in, IBA

Further genes annotated to more specific terms (10):
A0A8V0XUV6, ACD, CTC1, POT1, STN1, TEN1, TERB1, TERF1, TERF2, TERF2IP
